Crossarchus alexandri: curated Gene Ontology annotations
Source: UniProt-GOA
Evidence codes: ISS sequence or structural similarity

mitochondrial inner membrane (cellular component, GO:0005743)
- MT-CYB (Cytochrome b): located in, ISS
